# STING complex

Organism: Homo sapiens
Source: Gene Ontology annotations
Aspect: cellular component
Evidence codes: IEA electronic annotation; IPI physical interaction

A protein dimer containing two STING monomers. It binds cyclic purine di-nucleotides. Activation of the sting complex by 2',5'-3'-5'-cyclic GMP-AMP activates nuclear transcription factor kB (NF-kB) and interferon regulatory factor 3 (IRF3) which then induce transcription of the genes encoding type I IFN and cytokines active in the innate immune response.

Genes annotated directly (1):
- STING1 (stimulator of interferon response cGAMP interactor 1): part of, IPI PMID:30405246; IEA

Identifier: GO:1990231
Synonyms: stimulator of interferon genes complex
Parent terms: is a membrane protein complex; part of cytoplasmic vesicle membrane
